# KYM1

Organism: Homo sapiens
Source: Harmonizome dataset CCLE Cell Line Gene Mutation Profiles
Set type: cell line
Association: gene-cell line associations by mutation of gene in cell line
Measurement: gene mutation by hybrid capture sequencing

cell line derived from soft_tissue (Cancer Cell Line Encyclopedia)

Genes (115):
- MAP2K1 (mitogen-activated protein kinase kinase 1)
- MAML3 (mastermind like transcriptional coactivator 3)
- PCM1 (pericentriolar material 1)
- AKAP6 (A-kinase anchoring protein 6)
- MYBL2 (MYB proto-oncogene like 2)
- ADAM29 (ADAM metallopeptidase domain 29)
- ARHGEF12 (Rho guanine nucleotide exchange factor 12)
- ADAM28 (ADAM metallopeptidase domain 28)
- FANCC (FA complementation group C)
- NR3C1 (nuclear receptor subfamily 3 group C member 1)
- NUP214 (nucleoporin 214)
- MTCL1 (microtubule crosslinking factor 1)
- RECQL4 (RecQ like helicase 4)
- HORMAD1 (HORMA domain containing 1)
- MINK1 (misshapen like kinase 1)
- MTOR (mechanistic target of rapamycin kinase)
- NEK1 (NIMA related kinase 1)
- AURKC (aurora kinase C)
- RNASEL (ribonuclease L)
- SMAD3 (SMAD family member 3)
- NPRL2 (NPR2 like, GATOR1 complex subunit)
- TLN1 (talin 1)
- ATP13A5 (ATPase 13A5)
- AKAP9 (A-kinase anchoring protein 9)
- CREB3L2 (cAMP responsive element binding protein 3 like 2)
- FMN2 (formin 2)
- SEPTIN3 (septin 3)
- EGF (epidermal growth factor)
- ITPR2 (inositol 1,4,5-trisphosphate receptor type 2)
- TP53BP1 (tumor protein p53 binding protein 1)
- NCAM1 (neural cell adhesion molecule 1)
- NPR1 (natriuretic peptide receptor 1)
- NPM1 (nucleophosmin 1)
- TEC (tec protein tyrosine kinase)
- FGFR3 (fibroblast growth factor receptor 3)
- CNTN5 (contactin 5)
- FN1 (fibronectin 1)
- NUP133 (nucleoporin 133)
- AAK1 (AP2 associated kinase 1)
- TNRC6B (trinucleotide repeat containing adaptor 6B)
- CIITA (class II major histocompatibility complex transactivator)
- SHC1 (SHC adaptor protein 1)
- ADCK1 (aarF domain containing kinase 1)
- KALRN (kalirin RhoGEF kinase)
- PRKG1 (protein kinase cGMP-dependent 1)
- PCSK7 (proprotein convertase subtilisin/kexin type 7)
- XPO5 (exportin 5)
- CNTN6 (contactin 6)
- TGFBR1 (transforming growth factor beta receptor 1)
- BCL3 (BCL3 transcription coactivator)
- GUCY2C (guanylate cyclase 2C)
- TET2 (tet methylcytosine dioxygenase 2)
- MAF (MAF bZIP transcription factor)
- AKAP12 (A-kinase anchoring protein 12)
- ABL2 (ABL proto-oncogene 2, non-receptor tyrosine kinase)
- MAP3K1 (mitogen-activated protein kinase kinase kinase 1)
- PDE4DIP (phosphodiesterase 4D interacting protein)
- FLNB (filamin B)
- CTSV (cathepsin V)
- NYNRIN (NYN domain and retroviral integrase containing)
- ROS1 (ROS proto-oncogene 1, receptor tyrosine kinase)
- ALPK1 (alpha kinase 1)
- SET (SET nuclear proto-oncogene)
- ADGRG4 (adhesion G protein-coupled receptor G4)
- SS18L1 (SS18L1 subunit of BAF chromatin remodeling complex)
- FLI1 (Fli-1 proto-oncogene, ETS transcription factor)
- GRIA3 (glutamate ionotropic receptor AMPA type subunit 3)
- KLK7 (kallikrein related peptidase 7)
- VEGFC (vascular endothelial growth factor C)
- TOPBP1 (DNA topoisomerase II binding protein 1)
- OBSCN (obscurin, cytoskeletal calmodulin and titin-interacting RhoGEF)
- MECOM (MDS1 and EVI1 complex locus)
- TAF1L (TATA-box binding protein associated factor 1 like)
- SSU72 (SSU72 homolog, RNA polymerase II CTD phosphatase)
- PTK7 (protein tyrosine kinase 7 (inactive))
- ILK (integrin linked kinase)
- CIT (citron rho-interacting serine/threonine kinase)
- SEPTIN9 (septin 9)
- PHF3 (PHD finger protein 3)
- DST (dystonin)
- AFDN (afadin, adherens junction formation factor)
- MAP2K3 (mitogen-activated protein kinase kinase 3)
- ZBTB16 (zinc finger and BTB domain containing 16)
- MAPKBP1 (mitogen-activated protein kinase binding protein 1)
- NEK3 (NIMA related kinase 3)
- N4BP2 (NEDD4 binding protein 2)
- MYT1 (myelin transcription factor 1)
- TET1 (tet methylcytosine dioxygenase 1)
- CACNB2 (calcium voltage-gated channel auxiliary subunit beta 2)
- PIK3C2G (phosphatidylinositol-4-phosphate 3-kinase catalytic subunit type 2 gamma)
- PLK1 (polo like kinase 1)
- TAOK3 (TAO kinase 3)
- CASP8 (caspase 8)
- CLK2 (CDC like kinase 2)
- CRYBG1 (crystallin beta-gamma domain containing 1)
- PIK3C2A (phosphatidylinositol-4-phosphate 3-kinase catalytic subunit type 2 alpha)
- NR1H2 (nuclear receptor subfamily 1 group H member 2)
- HNF1A (HNF1 homeobox A)
- STK31 (serine/threonine kinase 31)
- ATIC (5-aminoimidazole-4-carboxamide ribonucleotide formyltransferase/IMP cyclohydrolase)
- CHRNA5 (cholinergic receptor nicotinic alpha 5 subunit)
- PAX3 (paired box 3)
- DGKB (diacylglycerol kinase beta)
- MYLK (myosin light chain kinase)
- TTN (titin)
- MAMDC4 (MAM domain containing 4)
- GCK (glucokinase)
- ACVR1C (activin A receptor type 1C)
- MGA (MAX dimerization protein MGA)
- MAP3K14 (mitogen-activated protein kinase kinase kinase 14)
- CNTRL (centriolin)
- CLTCL1 (clathrin heavy chain like 1)
- LRRK2 (leucine rich repeat kinase 2)
- PRKDC (protein kinase, DNA-activated, catalytic subunit)
- BRIP1 (BRCA1 interacting DNA helicase 1)
